# argininosuccinate synthase activity

Organism: Sus scrofa
Source: Gene Ontology annotations
Aspect: molecular function
Evidence codes: IBA biological aspect of ancestor; IEA electronic annotation

Catalysis of the reaction: ATP + L-citrulline + L-aspartate = AMP + diphosphate + (N(omega)-L-arginino)succinate.

Genes annotated directly (1):
- ASS1 (argininosuccinate synthase 1): enables, IEA; IBA

Identifier: GO:0004055
Parent terms: is a ligase activity, forming carbon-nitrogen bonds
